Kinase: ALK (ALK receptor tyrosine kinase)
Species: Homo sapiens
Database: KEA3, mentha library
Content: binding partners from mentha

Interacting proteins (73):
ACTB ACTN4 ALK BCAR1 BICD2 CDK13 CENPF CORO1C DUSP19 EIF4B EPHA1 EPHB2 ERRFI1 FLII GAK GRB2 HSP90AA1 HSP90AB1 HSPD1 IKBKG IRF7 IRS1 IRS4 JAK2 JAK3
KRT18 KRT74 MAP2K7 MAP3K1 MAP3K3 MAP3K4 MAP3K5 MAPK1 MAPK8IP3 MEP1B MTIF2 MYBPC2 MYH10 MYH9 MYLK MYO6 PDLIM3 PDX1 PIK3CB PIK3R1 PKM PLCB2 PLCG1 PPM1A PRKCQ
PTN PTPRB PTPRG PTPRJ PTPRZ1 PXN RAB35 RACK1 RAD17 SHC1 SHC3 SMC6 SOCS1 SOCS5 SRC STAT3 TNK2 TUBB4B TUBGCP2 UBASH3A VAV3 VIM ZC3HC1
